Organism: Drosophila melanogaster
Source: FlyBase gene groups

Members (3):
- Sec61alpha (Sec61 alpha subunit)
- Sec61beta (Sec61 beta subunit)
- Sec61gamma (Sec61 gamma subunit)

Gene group: Sec61 translocon - sec61gamma variant (SEC61T-G2)
Identifier: FBgg0001826
Parent terms: subgroup of Sec61 translocon complex subunits (SEC61TC); subgroup of Endoplasmic reticulum sec translocon complex subunits (SEC-T)
